Organism: Danio rerio
Source: Gene Ontology annotations
Aspect: molecular function
Evidence codes: IBA biological aspect of ancestor

Genes annotated directly (1):
- slc5a7b: enables, IBA

GO term: choline:sodium symporter activity
Enables the transfer of a solute or solutes from one side of a membrane to the other according to the reaction: choline(out) + Na+(out) = choline(in) + Na+(in).
Identifier: GO:0005307
Synonyms: sodium/choline symporter activity
Parent terms: is a choline transmembrane transporter activity; is a solute:sodium symporter activity
